Set: cardiac muscle adaptation
Species: Danio rerio
Database: FishEnrichr library Phenotype GeneRIF Predicted zscore
Set type: genes predicted for the term from their co-expression with genes already linked to it

Genes (90):
- vegfd (vascular endothelial growth factor D)
- mylk3 (myosin light chain kinase 3)
- ccdc80 (coiled-coil domain containing 80)
- cisha (cytokine inducible SH2 containing protein a)
- actc2 (actin, alpha, cardiac muscle 2)
- mvp (major vault protein)
- tek (TEK tyrosine kinase, endothelial)
- cdh5 (cadherin 5)
- itga5 (integrin subunit alpha 5)
- kcnh6a (potassium voltage-gated channel subfamily H member 6a)
- gata5 (GATA binding protein 5)
- ror2 (receptor tyrosine kinase-like orphan receptor 2)
- myo18ab (myosin XVIIIA b)
- trpv4 (transient receptor potential cation channel, subfamily V, member 4)
- il6st (interleukin 6 cytokine family signal transduce)
- ahr2 (aryl hydrocarbon receptor 2)
- dtnba (dystrobrevin, beta a)
- pgk1 (phosphoglycerate kinase 1)
- sdc4 (syndecan 4)
- msna (moesin a)
- rnf207b (ring finger protein 207b)
- tgfb3 (transforming growth factor, beta 3)
- styxl2 (serine/threonine/tyrosine interacting like 2)
- plxnb2a.1 (plexin b2a, tandem duplicate 1)
- wt1a (WT1 transcription factor a)
- rbm24a (RNA binding motif protein 24a)
- popdc2 (popeye domain cAMP effector 2)
- gapdh (glyceraldehyde-3-phosphate dehydrogenase)
- jdp2b (Jun dimerization protein 2b)
- flii (FLII actin remodeling protein)
- ctnna1 (catenin alpha 1)
- myh10 (myosin, heavy chain 10, non-muscle)
- flncb (filamin C, gamma b (actin binding protein 280))
- mustn1b (musculoskeletal, embryonic nuclear protein 1b)
- creb3l2 (cAMP responsive element binding protein 3 like 2)
- egfra (epidermal growth factor receptor a (erythroblastic leukemia viral (v-erb-b) oncogene homolog, avian))
- cdh2 (cadherin 2, type 1, N-cadherin (neuronal))
- heg1 (heart development protein with EGF like domains 1)
- gpib (glucose-6-phosphate isomerase b)
- aqp8a.1 (aquaporin 8a, tandem duplicate 1)
- tgfb2 (transforming growth factor, beta 2)
- msrb3 (methionine sulfoxide reductase B3)
- tmem88a (transmembrane protein 88 a)
- jam3b (junctional adhesion molecule 3b)
- nppa (natriuretic peptide A)
- pdlim7 (PDZ and LIM domain 7)
- stat3 (signal transducer and activator of transcription 3 (acute-phase response factor))
- mef2ca (myocyte enhancer factor 2ca)
- cxcl18b (chemokine (C-X-C motif) ligand 18b)
- ppp2r3a (protein phosphatase 2, regulatory subunit B'', alpha)
- unc45b (unc-45 myosin chaperone B)
- trim63a (tripartite motif containing 63a)
- nkx2-5 (NK2 homeobox 5)
- spry4 (sprouty homolog 4 (Drosophila))
- acvrl1 (activin A receptor like type 1)
- socs3a (suppressor of cytokine signaling 3a)
- crispld2 (cysteine rich secretory protein LCCL domain containing 2)
- bag3 (BAG cochaperone 3)
- tbx18 (T-box transcription factor 18)
- hspb7 (heat shock protein family B (small) member 7)
- add3a (adducin 3 (gamma) a)
- gata6 (GATA binding protein 6)
- mcamb (melanoma cell adhesion molecule b)
- vclb (vinculin b)
- dusp6 (dual specificity phosphatase 6)
- fosl2 (FOS like 2, AP-1 transcription factor subunit)
- crip2 (cysteine rich protein 2)
- rock2a (rho-associated, coiled-coil containing protein kinase 2a)
- ghrb (growth hormone receptor b)
- zbtb4 (zinc finger and BTB domain containing 4)
- tnnt2a (troponin T type 2a (cardiac))
- ifitm1 (interferon induced transmembrane protein 1)
- zeb1b (zinc finger E-box binding homeobox 1b)
- dpt (dermatopontin)
- tbx20 (T-box transcription factor 20)
- nppb (natriuretic peptide B)
- gas6 (growth arrest specific 6)
- foxc1b (forkhead box C1b)
- notch1b (notch receptor 1b)
- lrrc39 (leucine rich repeat containing 39)
- kank2 (KN motif and ankyrin repeat domains 2)
- hspb11 (heat shock protein, alpha-crystallin-related, b11)
- bmp10 (bone morphogenetic protein 10)
- urp1 (urotensin-related peptide 1)
- avpr1aa (arginine vasopressin receptor 1Aa)
- ltbp3 (latent transforming growth factor beta binding protein 3)
- wt1b (WT1 transcription factor b)
- tcf21 (transcription factor 21)
- tbx5a (T-box transcription factor 5a)
- fgf3 (fibroblast growth factor 3)
